Organism: Homo sapiens
Source: DisGeNET, all sources
Class: Finding

Score 0.1 to 0.3 (8):
- ATRX (ATRX chromatin remodeler)
- DAXX (death domain associated protein)
- MECP2 (methyl-CpG binding protein 2)
- SDHD (succinate dehydrogenase complex subunit D)
- SNRPN (small nuclear ribonucleoprotein polypeptide N)
- NLGN3 (neuroligin 3)
- SHROOM4 (shroom family member 4)
- NLGN4X (neuroligin 4 X-linked)

Disease: Increased serum serotonin
UMLS: C0877243
